Relations of Homo sapiens AKAIN1 in curated interaction databases, through Pathway Commons

AKAIN1 interacts with ROPN1 (IntAct/BioGRID) [PMID 32296183].